fatty acid amide hydrolase activity
Xenopus laevis, Gene Ontology annotations

Catalysis of the hydrolysis of a fatty acid amide to yield a fatty acid.

Identifier: GO:0017064
Parent terms: is a hydrolase activity, acting on carbon-nitrogen (but not peptide) bonds, in linear amides
Aspect: molecular function
Evidence codes: IEA electronic annotation

Genes annotated directly: enables, IEA (6):
asah1.L naaal.L faah.2.S naaa.L faah.3.L faah.S
